Relations of Homo sapiens ZNF428 in curated interaction databases, through Pathway Commons

ZNF428 interacts with ACTBL2 (IntAct/BioGRID) [PMID 28514442]; BAG3 (BioGRID) [PMID 23824909]; BANF1 (BioGRID) [PMID 19759913]; CHAMP1 (IntAct/BioGRID) [PMID 28514442, 33961781]; CSNK2A1 (BioGRID) [PMID 35831314]; DIS3 (BioGRID) [PMID 33961781]; DMAP1 (BioGRID) [PMID 35831314]; FOXK1 (IntAct/BioGRID) [PMID 28514442, 33961781]; FOXK2 (IntAct/BioGRID) [PMID 28514442, 33961781]; GTF2I (IntAct/BioGRID) [PMID 28514442]; H2AC21 (IntAct/BioGRID) [PMID 28514442]; H3-7 (IntAct/BioGRID) [PMID 28514442, 33961781]; HMGB1 (IntAct/BioGRID) [PMID 29721183, 31694235]; HMGB2 (IntAct/BioGRID) [PMID 29721183, 31694235, 32867128]; LIG4 (BioGRID) [PMID 22990118]; MACROH2A1 (IntAct/BioGRID) [PMID 28514442]; MAD2L2 (BioGRID) [PMID 33961781]; MFAP1 (BioGRID) [PMID 35831314]; PARP2 (IntAct/BioGRID) [PMID 28514442, 33961781]; PIP4K2A (IntAct/BioGRID) [PMID 28514442, 33961781]; PIP4K2B (IntAct/BioGRID) [PMID 28514442, 33961781]; PIP4K2C (IntAct/BioGRID) [PMID 28514442, 33961781]; POGZ (IntAct/BioGRID) [PMID 28514442, 33961781]; PYHIN1 (IntAct/BioGRID) [PMID 25665578]; RPS4Y2 (BioGRID) [PMID 33961781].
ZNF428 interacts with S100A10 (BioGRID) [PMID 33961781]; TRIM67 (BioGRID) [PMID 36215168]; USP1 (BioGRID) [PMID 36352191]; XPC (IntAct/BioGRID) [PMID 28514442].